GRHL2 human tf ARCHS4 coexpression
Homo sapiens, Enrichr library ARCHS4 TFs Coexp

Set type: genes whose expression correlates most with the named gene across public RNA-seq samples
Resource: http://amp.pharm.mssm.edu/archs4

Genes (299):
ABCA12, ABHD2, ACACA, ACP3, ACP4, ADAM15, ADGRF4, AGR2, AGR3, AKT1, ALDH3B2, ANXA8L1, ANXA9, AP1M2, APPBP2, AQP3, AR, ARFGEF3, ARHGAP32, ARHGAP35, ARHGAP39, ARHGAP8, ARHGEF16, ARHGEF34P, ARHGEF35,
ARHGEF37, ARHGEF38, ARHGEF5, ATP2C2, ATP8B1, B3GNT3, BAIAP2L1, BCAM, BCAS3, BCL9L, BICDL2, BMP7, BRIP1, C1orf116, C6orf132, C9orf152, CACNA1H, CACNG4, CAMSAP3, CANT1, CAPN1, CASZ1, CBLC, CCDC47, CCDC6,
CCDC78, CCDC85C, CD24, CD9, CDC42BPB, CDC42BPG, CDC50B, CDH3, CDS1, CELSR1, CELSR2, CEP170B, CGN, CLDN3, CLDN4, CLDN7, CLDN8, CLMN, CLTC, CMTM4, CNOT12, CPT1A, CREB3L4, CRYBG1, CSDE1,
CTNND1, CWH43, CYB561, DAG1, DDR1, DLG5, DOP1B, DSC2, DSC3, DSG2, DSP, EHF, EIF4G1, ELF3, ELMO3, EMP2, EPCAM, EPHB4, EPN3, EPPK1, EPS8L1, EPS8L2, ERBB3, ERGIC1, ERMP1,
ESR1, ESRP1, ESRP2, EVPL, EZR, F11R, FASN, FHIP1A, FKBP4, FLNB, FOXA1, FREM2, FXYD3, FZD6, GALNT3, GALNT6, GATA3, GFRA1, GOLGB1, GREB1, GRHL1, GRHL3, GSE1, HACD2, HID1,
HIPK1, HLCS, HOMER2, HOXB13, HOXC13, HSPB1, IGF1R, IGSF3, INHBB, IQANK1, IRF6, IRS1, IRX3, JAG2, JPT2, JUP, KCTD3, KIAA1217, KIAA1671, KLF5, KLK2, KLK4, KRT18, KRT19, KRT8,
KRT80, LAD1, LAMA5, LLGL2, LRATD2, LRBA, LSR, LURAP1L, LYPD6B, MAL2, MAP7, MARK2, MCCC2, MED13, MLPH, MPP7, MPZL2, MUC1, MYH14, MYO5B, MYO5C, MYO6, N4BP3, NCOA3, NECTIN1,
NECTIN4, NET1, NHERF1, NHSL3, NKX3-1, NUMA1, OR7E47P, OTUD7B, OVOL1, PAK4, PARD6B, PATJ, PAX9, PCDH1, PCNX3, PERP, PIEZO1, PKP3, PLA2G4F, PLEKHA7, PLXNB2, PMEPA1, PPL, PPP1R13B, PRAC1,
PRLR, PRMT6, PROM2, PRR15, PRSS22, PRSS8, PSMD6, PTPN3, PTPRF, PTPRK, RAB25, RAD23B, RARG, RASEF, RBM47, RET, RHBDF1, RHOD, RHOV, RHPN1, RHPN2, RIPK4, RP11-810K23.10, RPS6KB1, SACK1B,
SACK1F, SACK1H, SAPCD2, SCNN1A, SDC1, SDC4, SEC16A, SEMA3C, SEMA3F, SH3GLB2, SHROOM3, SIM2, SIPA1L3, SLC22A23, SLC22A5, SLC38A1, SLC39A6, SLC44A4, SLC45A3, SLC9A2, SMARCD2, SOWAHB, SOX13, SPDEF, SPINT1,
SPINT2, SPTSSB, SREBF1, SSH3, ST14, STARD10, STEAP2, SULF2, SULT2B1, SYTL2, TACSTD2, TANC1, TBX3, TDRD1, TDRD5, TEAD3, TFAP2A, TFAP2C, TJP1, TJP3, TMC4, TMEM125, TMEM184A, TMEM64, TMOD3,
TMPRSS13, TMPRSS2, TPD52, TPD52L1, TPM3P9, TRGV9, TRIM29, TRIM37, TRPM8, TRPS1, TRPV6, TSPAN15, TTC39A, USP32, USP43, USP54, VANGL1, VTCN1, WWC1, XBP1, ZBTB42, ZG16B, ZNF217, ZNF664
